SLC44A4 (Homo sapiens): relations recorded in curated interaction databases

SLC44A4 interacts with HNRNPU (IntAct/BioGRID) [PMID 30021884]; RIGI (BioGRID) [PMID 32513696]; RRBP1 (IntAct/BioGRID) [PMID 30021884].